Gene list: prostate adenocarcinoma
Species: Homo sapiens
Database: Harmonizome dataset DISEASES Text-mining Gene-Disease Association Evidence Scores
Description: A prostate carcinoma that derives_from epithelial cells of glandular origin. (Human Disease Ontology, DOID_2526)
Set type: disease
Association: gene-disease associations from automated text-mining of biomedical literature
Measurement: association by text-mining

Genes (194):
KLK3 TAS1R3 FOLH1 AR ACP3 CHGA CFAP70 SLC45A3 GSTP1 AMACR TMPRSS2 EPB41L4B EPB41L5 ADGRF1 TNFSF10 LRRC26 ZNF135 ANO7 CIMAP1A PTEN TNFRSF10D ODF4 PDPN HMGN2P46 EPB41L2
AKT1 UPK3A ALOX15B GRP BMP3 STEAP1 GNRH1 HPN ODF2 IL17RC FGFBP2 TRPC6 ADAMTS14 MXI1 HIPK1 CRISP3 UBE2C KLK2 EPB41L1 EEF1A1 CDH1 SV2B NOP2 BMP6 SFN
KCTD11 ERBB2 DMTN RHOQ FASN ELK4 PSMG3 HOXB13 SPOCK1 PNPT1 S100A2 EPB41L3 SNAPIN QSOX1 PTGS2 PAG1 MAP9 RLN2 MSMB NCOA4 KRT7 SST DAXX NOL9 ST14
CASP8 LRPPRC SACK1H MSI2 SMARCA5 PPP1CA TACC1 CD44 NMBR SPOP GRPR TIE1 KDR TNFRSF10C AKR1C3 ANKRD11 HES6 PDZD4 TGFB1 ESR2 PAX8 GSTA3 GSTA2 SCGN TP53
GSTA4 SIAH2 GSTA1 CLDN3 CASP3 IL4I1 FOXA2 THBD MAX PZP PSCA JPT1 BRS3 RELA WDR5 MMP7 UBE2D2 KRT5 MCAT CDKN1A ACD CASP9 AKR1C4 S100P ATP5PO
TNFSF12 RCHY1 CENPE DAB2IP PIDD1 BMP4 MMP9 KRT20 PCNA SPHK1 ZFX CDK1 CLDN4 IGF1 EEF1A2 PNMA2 SYP PML AURKA HECA ZFY ACAA1 NGF PAX2 CRAT
BCL2A1 HMMR PLD2 PROM1 GGN CLCN6 LOX RGN SDC2 TGFBR3 RAD21 TJP2 LGALS3 FN1 S100A4 HIF1A FGFR1 AKR1C1 KLKB1 NEUROG1 ANKH CEACAM5 CGB7 CGB5 HGFAC
CXCL6 FBLN1 SDC1 GPX2 CLDN1 PEG10 PRMT1 GHR CGB3 CGB8 IGFBP3 CLDN7 EEF1A1P6 CD34 PRDM2 ADAR AKR1C2 AGR2 MUC5B
